microRNA set: Adenoviridae infections
Species: Homo sapiens
Database: miEAA, MNDR precursor

microRNAs (439):
hsa-let-7b, hsa-let-7c, hsa-let-7d, hsa-let-7e, hsa-let-7g, hsa-let-7i, hsa-mir-100, hsa-mir-101-1, hsa-mir-101-2, hsa-mir-106a, hsa-mir-106b, hsa-mir-107, hsa-mir-10a, hsa-mir-10b, hsa-mir-1179, hsa-mir-1180, hsa-mir-1181, hsa-mir-1183, hsa-mir-1184-1, hsa-mir-1202, hsa-mir-1207, hsa-mir-122, hsa-mir-1224, hsa-mir-1227, hsa-mir-1228,
hsa-mir-1229, hsa-mir-1231, hsa-mir-1234, hsa-mir-1236, hsa-mir-1245a, hsa-mir-1245b, hsa-mir-1246, hsa-mir-1247, hsa-mir-1249, hsa-mir-1256, hsa-mir-1258, hsa-mir-125a, hsa-mir-125b-1, hsa-mir-125b-2, hsa-mir-126, hsa-mir-1260a, hsa-mir-1266, hsa-mir-127, hsa-mir-1271, hsa-mir-1273c, hsa-mir-1275, hsa-mir-1286, hsa-mir-1287, hsa-mir-1290, hsa-mir-1293,
hsa-mir-1296, hsa-mir-1297, hsa-mir-1299, hsa-mir-1301, hsa-mir-1302-1, hsa-mir-1302-2, hsa-mir-1302-3, hsa-mir-1302-4, hsa-mir-1302-5, hsa-mir-1302-6, hsa-mir-1302-7, hsa-mir-1302-8, hsa-mir-1303, hsa-mir-1305, hsa-mir-130a, hsa-mir-130b, hsa-mir-132, hsa-mir-1322, hsa-mir-1323, hsa-mir-134, hsa-mir-135b, hsa-mir-136, hsa-mir-137, hsa-mir-139, hsa-mir-140,
hsa-mir-141, hsa-mir-142, hsa-mir-143, hsa-mir-144, hsa-mir-145, hsa-mir-1469, hsa-mir-146a, hsa-mir-146b, hsa-mir-1471, hsa-mir-147a, hsa-mir-147b, hsa-mir-148a, hsa-mir-148b, hsa-mir-149, hsa-mir-150, hsa-mir-151a, hsa-mir-151b, hsa-mir-152, hsa-mir-154, hsa-mir-155, hsa-mir-15a, hsa-mir-15b, hsa-mir-17, hsa-mir-181a-2, hsa-mir-181b-1,
hsa-mir-181b-2, hsa-mir-181c, hsa-mir-181d, hsa-mir-182, hsa-mir-1827, hsa-mir-183, hsa-mir-184, hsa-mir-185, hsa-mir-186, hsa-mir-187, hsa-mir-188, hsa-mir-18a, hsa-mir-1909, hsa-mir-190a, hsa-mir-190b, hsa-mir-1915, hsa-mir-192, hsa-mir-193a, hsa-mir-193b, hsa-mir-195, hsa-mir-196b, hsa-mir-197, hsa-mir-1972-1, hsa-mir-198, hsa-mir-199b,
hsa-mir-19a, hsa-mir-19b-1, hsa-mir-19b-2, hsa-mir-200a, hsa-mir-200b, hsa-mir-200c, hsa-mir-202, hsa-mir-204, hsa-mir-205, hsa-mir-206, hsa-mir-208a, hsa-mir-208b, hsa-mir-20a, hsa-mir-20b, hsa-mir-21, hsa-mir-210, hsa-mir-211, hsa-mir-2110, hsa-mir-212, hsa-mir-214, hsa-mir-215, hsa-mir-216a, hsa-mir-216b, hsa-mir-217, hsa-mir-22,
hsa-mir-221, hsa-mir-222, hsa-mir-223, hsa-mir-224, hsa-mir-2355, hsa-mir-23a, hsa-mir-23b, hsa-mir-25, hsa-mir-26b, hsa-mir-27a, hsa-mir-27b, hsa-mir-28, hsa-mir-2861, hsa-mir-296, hsa-mir-297, hsa-mir-298, hsa-mir-299, hsa-mir-29a, hsa-mir-29c, hsa-mir-300, hsa-mir-301a, hsa-mir-301b, hsa-mir-302a, hsa-mir-302b, hsa-mir-302c,
hsa-mir-302d, hsa-mir-302e, hsa-mir-302f, hsa-mir-30a, hsa-mir-30b, hsa-mir-30c-1, hsa-mir-30c-2, hsa-mir-30d, hsa-mir-30e, hsa-mir-31, hsa-mir-3148, hsa-mir-3151, hsa-mir-3163, hsa-mir-3186, hsa-mir-3196, hsa-mir-32, hsa-mir-320a, hsa-mir-320c-2, hsa-mir-320e, hsa-mir-323a, hsa-mir-323b, hsa-mir-324, hsa-mir-325, hsa-mir-326, hsa-mir-330,
hsa-mir-331, hsa-mir-335, hsa-mir-337, hsa-mir-338, hsa-mir-339, hsa-mir-33a, hsa-mir-33b, hsa-mir-340, hsa-mir-342, hsa-mir-345, hsa-mir-346, hsa-mir-34a, hsa-mir-34b, hsa-mir-34c, hsa-mir-361, hsa-mir-362, hsa-mir-363, hsa-mir-365a, hsa-mir-365b, hsa-mir-367, hsa-mir-369, hsa-mir-370, hsa-mir-371a, hsa-mir-372, hsa-mir-373,
hsa-mir-374a, hsa-mir-374b, hsa-mir-375, hsa-mir-376b, hsa-mir-376c, hsa-mir-377, hsa-mir-378a, hsa-mir-378b, hsa-mir-378c, hsa-mir-378e, hsa-mir-378f, hsa-mir-378g, hsa-mir-378h, hsa-mir-378i, hsa-mir-379, hsa-mir-381, hsa-mir-382, hsa-mir-383, hsa-mir-384, hsa-mir-3940, hsa-mir-409, hsa-mir-410, hsa-mir-411, hsa-mir-421, hsa-mir-422a,
hsa-mir-423, hsa-mir-424, hsa-mir-425, hsa-mir-4257, hsa-mir-429, hsa-mir-4306, hsa-mir-431, hsa-mir-432, hsa-mir-433, hsa-mir-448, hsa-mir-449a, hsa-mir-449b, hsa-mir-449c, hsa-mir-450b, hsa-mir-451a, hsa-mir-451b, hsa-mir-452, hsa-mir-454, hsa-mir-455, hsa-mir-483, hsa-mir-484, hsa-mir-485, hsa-mir-487a, hsa-mir-487b, hsa-mir-488,
hsa-mir-489, hsa-mir-490, hsa-mir-491, hsa-mir-492, hsa-mir-493, hsa-mir-494, hsa-mir-495, hsa-mir-497, hsa-mir-498, hsa-mir-499a, hsa-mir-499b, hsa-mir-500a, hsa-mir-500b, hsa-mir-501, hsa-mir-502, hsa-mir-503, hsa-mir-504, hsa-mir-505, hsa-mir-506, hsa-mir-507, hsa-mir-508, hsa-mir-510, hsa-mir-511, hsa-mir-513b, hsa-mir-513c,
hsa-mir-517a, hsa-mir-517c, hsa-mir-518b, hsa-mir-518c, hsa-mir-518e, hsa-mir-518f, hsa-mir-519a-1, hsa-mir-519b, hsa-mir-519c, hsa-mir-519d, hsa-mir-519e, hsa-mir-520a, hsa-mir-520b, hsa-mir-520c, hsa-mir-520d, hsa-mir-520e, hsa-mir-520f, hsa-mir-520g, hsa-mir-520h, hsa-mir-522, hsa-mir-523, hsa-mir-524, hsa-mir-525, hsa-mir-526b, hsa-mir-527,
hsa-mir-532, hsa-mir-539, hsa-mir-542, hsa-mir-544a, hsa-mir-544b, hsa-mir-545, hsa-mir-548b, hsa-mir-548c, hsa-mir-551a, hsa-mir-552, hsa-mir-557, hsa-mir-561, hsa-mir-564, hsa-mir-567, hsa-mir-569, hsa-mir-570, hsa-mir-571, hsa-mir-572, hsa-mir-574, hsa-mir-575, hsa-mir-577, hsa-mir-582, hsa-mir-583, hsa-mir-584, hsa-mir-589,
hsa-mir-590, hsa-mir-591, hsa-mir-592, hsa-mir-593, hsa-mir-595, hsa-mir-596, hsa-mir-598, hsa-mir-599, hsa-mir-600, hsa-mir-601, hsa-mir-602, hsa-mir-603, hsa-mir-605, hsa-mir-608, hsa-mir-610, hsa-mir-611, hsa-mir-612, hsa-mir-614, hsa-mir-615, hsa-mir-616, hsa-mir-617, hsa-mir-619, hsa-mir-621, hsa-mir-622, hsa-mir-624,
hsa-mir-625, hsa-mir-627, hsa-mir-628, hsa-mir-629, hsa-mir-630, hsa-mir-632, hsa-mir-633, hsa-mir-635, hsa-mir-636, hsa-mir-637, hsa-mir-638, hsa-mir-640, hsa-mir-641, hsa-mir-642a, hsa-mir-642b, hsa-mir-646, hsa-mir-647, hsa-mir-648, hsa-mir-650, hsa-mir-652, hsa-mir-654, hsa-mir-655, hsa-mir-657, hsa-mir-658, hsa-mir-659,
hsa-mir-660, hsa-mir-661, hsa-mir-662, hsa-mir-663a, hsa-mir-663b, hsa-mir-668, hsa-mir-671, hsa-mir-675, hsa-mir-7-1, hsa-mir-7-2, hsa-mir-7-3, hsa-mir-708, hsa-mir-711, hsa-mir-718, hsa-mir-744, hsa-mir-758, hsa-mir-760, hsa-mir-765, hsa-mir-766, hsa-mir-767, hsa-mir-769, hsa-mir-873, hsa-mir-874, hsa-mir-885, hsa-mir-922,
hsa-mir-92a-1, hsa-mir-92a-2, hsa-mir-92b, hsa-mir-93, hsa-mir-933, hsa-mir-935, hsa-mir-938, hsa-mir-942, hsa-mir-944, hsa-mir-95, hsa-mir-96, hsa-mir-98, hsa-mir-99a, hsa-mir-99b
